Organism: Homo sapiens
Source: miEAA, miRBase Cluster precursor

microRNAs (2):
hsa-mir-3130-1, hsa-mir-3130-2

microRNA set: chr2 206783234 206783308
